Compound: PYRANTEL PAMOATE
Species: Homo sapiens
Database: DGIdb

Targets (4):
- MAPT (microtubule associated protein tau): DTC
- USP1 (ubiquitin specific peptidase 1): DTC
- VDR (vitamin D receptor): DTC
- GALK1 (galactokinase 1): DTC
